# ZSCAN4 (zinc finger and SCAN domain containing 4)

Organism: Homo sapiens
Source: ChEA3 tissue library, brain
Content: genes co-expressed with the factor in samples of this tissue

Co-expressed genes (300):
PTGIR, SPP2, PDE6A, NECTIN4, SHISAL2A, CTD-2206N4.4, ZNF969P, ACSM2A, RP11-428G5.7, ANKUB1, PTPN7, GGT6, RDH16, RP11-307A17.2, SACK1F, ADH4, EFCAB6, KLRK1, SLC5A1, RP11-386I23.1, MCOLN2, AMD1P4, DUOX2, CCDC200, TCF23,
OLA1P3, F2RL3, G6PC1, CRX, ANKLE1, SPATA6L, TNFRSF9, APELA, GLB1L3, PRRG4, ZC3H11D, DAAM1, RNF125, NDE1P2, KCNK6, ARHGAP15, USHBP1, CTCFL, IKZF3, KCNA7, KCNG4, AL365202.1, NXNL2, KCNE4, GCSAML,
NIBAN3, SAG, TOGARAM2, RP5-1000K24.2, TMEM236, RP11-749H20.3, FCRL5, DENND2C, FCN1, FGD2, GSDMB, CELA3B, PTBP2, RP11-10O17.1, DELEC1, KIR3DX1, TRAPPC2, RP11-568K15.1, VNN3P, CCDC169, HCAR1, C4BPB, LINC02898, RPS4XP15, KLRD1,
CA5A, MYCBPAP, SLFN12L, ADGRE2, GSDMA, BAZ2B, FAM221A, RP11-646I6.3, LRRC74B, PGBD4, CFAP69, PKD1L2, FBXL20, ST8SIA6, SLC25A45, TCAF2, PINLYP, PARP15, UGT2A1, SLC26A8, ALPK1, RP1-76C18.1, NKTR, MLLT3, TECRL,
MAP1B, POTEC, ITGAX, ITK, ZNF665, SYNE3, TMPRSS4, SERPINA10, GRAMD4P3, CCNB3P1, RP11-673C5.1, IYD, ZNF333, CHST5, LILRA2, FFAR4, NPFFR1, ZNF774, CASP10, GALR1, MARCKSL1P2, PRDM14, MCOLN3, MIR1915HG, CATSPERB,
SLC35D4, Z97634.3, KCNJ5, TRAPPC3L, CDKL1, PCDHGA1, SLC30A2, SENP5, SPN, OPRM1, SLC19A3, TRIM72, RP11-113I24.1, AP002962.1, SEC14L6, TNFAIP8, WFDC1, RSRC2, LHFPL5, CLEC4C, INSL6, RP11-455G16.1, LYPD5, EYS, FBXO48,
ATP10B, RP11-15G8.1, MEIOC, ACSM2B, ZNF286A, RUNX1T1, RP11-351O1.4, AP006285.1, AP006285.2, MCTP2, TMEM212, XKR5, ZNF716, HELB, PTGR3, UBE2Q2P1, AC156455.2, KYNU, DPYSL2, CTC-281F24.3, RP11-153M7.3, CIROZ, LDHAL6CP, RASEF, ARGFXP2,
KIF27, BSND, RP11-12A20.7, MYLK3, ACKR2, RIN2, PCDHA4, MR1, GOLGA2P11, RP11-259P15.4, PNPLA5, ANKRD20A19P, EFCAB3, HTN1, CD160, SH2D6, ARHGAP8, RP11-286N22.8, STARD8, NUGGC, TRA2A, ATP6V0D2, TMEM40, UTS2B, MEFV,
TSPAN10, CASP14, HSD17B2, ATP8B3, LAX1, CLN5, AC008072.1, POU2AF1, AL356289.1, OR4A14P, UGT1A1, XDH, FCAR, ASB3, TPTEP1, LPAL2, DNASE1L3, NANOG, OTUD6A, FFAR2, LY9, FAM228B, RPL3L, PIGR, CCL28,
CLEC17A, PCK1, GDF5-AS1, EVI5, SLC47A1, CTD-2311M21.2, RP11-460G11.2, LILRA6, AC013267.1, OPRD1, AC109486.1, SIGLEC10, KCNE1, PCDHA9, PCDHGA8, RP11-68L18.2, APOOL, ASZ1, CYP1A2, SEC14L3, SULT2A1, RBMS3, LAT, STMND1, RP13-198D9.4,
CYP4F8, SMIM22, PLA2G4D, ZNF662, AC006042.8, GADL1, UGGT2, CABP4, NOS1, CNOT9, CYSLTR2, SREK1, MTPAP, C5AR2, ZNF471, CTD-2062F14.2, SCART1, CNGB1, SLC34A2, RPS6KA5, H4C15, RHEX, ARL17A, HNRNPA1P54, MRLN,
SBNO1, RP11-484L7.2, RPS2P45, CA5B, CYP3A5, FRK, SLC51A, ACE, HNF1B, FBXO27, METTL21EP, RP11-574M7.1, ANKRD10, DYNAP, ZC3H12D, CFP, TBC1D32, SCIN, RP3-520B18.1, STRC, CYSLTR1, CD180, RP11-44F14.1, C4orf36, MAB21L4
